Organism: Homo sapiens
Source: DisGeNET, all sources
Class: Disease or Syndrome

Score 0.3 or more (1):
- FGF23 (fibroblast growth factor 23)

Score below 0.1, mostly text-mined (10):
- PHEX (phosphate regulating endopeptidase X-linked)
- PTH (parathyroid hormone)
- CTNNB1 (catenin beta 1)
- ENPP1 (ectonucleotide pyrophosphatase/phosphodiesterase 1)
- SLC34A1 (solute carrier family 34 member 1)
- DKK1 (dickkopf Wnt signaling pathway inhibitor 1)
- SGK3 (serum/glucocorticoid regulated kinase family member 3)
- GALNT8 (polypeptide N-acetylgalactosaminyltransferase 8)
- MEPE (matrix extracellular phosphoglycoprotein)
- KLB (klotho beta)

Disease: Autosomal dominant hypophosphatemic rickets
UMLS: C0342642
